# developmental and epileptic encephalopathy 102

Organism: Danio rerio
Source: Alliance of Genome Resources disease annotations
Evidence codes: IEA electronic annotation

A developmental and epileptic encephalopathy characterized by global developmental delay and severe to profoundly impaired intellectual development with inability to walk or speak that has material basis in homozygous or compound heterozygous mutations in the SLC38A3 gene on chromosome 3p21.

Associated genes (2):
- slc38a3a (solute carrier family 38 member 3a): implicated via orthology, IEA based on SLC38A3 (Hsa)
- slc38a3b (solute carrier family 38 member 3b): implicated via orthology, IEA based on SLC38A3 (Hsa)

Identifier: DOID:0070388
Synonyms: DEE102; early infantile epileptic encephalopathy 102
Parent terms: is a autosomal recessive disease; is a developmental and epileptic encephalopathy
